Disease: immunodeficiency with hyper IgM type 3
Species: Mus musculus
Database: Alliance of Genome Resources disease annotations
Description: A hyper IgM syndrome that has material basis in mutation in the TNFRSF5 gene, resulting in type 3 hyper-IgM immunodeficiency that is characterized by an inability of B cells to undergo isotype switching, an inability to mount an antibody-specific immune response, and a lack of germinal center formation.
Identifier: DOID:0060023
Synonyms: CD40 deficiency; CD40-RELATED CONDITION; HIGM3; HIGM3 syndrome; Hyper IgM Immunodeficiency Syndrome Type 3; hyper IgM syndrome 3
Parent terms: is a autosomal recessive disease; is a hyper IgM syndrome; is a combined T cell and B cell immunodeficiency
Evidence codes: IEA electronic annotation

Associated genes (1):
- Cd40 (CD40 antigen): implicated via orthology, IEA based on CD40 (Hsa)
